regulation of transferase activity (GO:0051338)
Caenorhabditis elegans, WormEnrichr library GO Biological Process AutoRIF Predicted zscore

Set type: genes predicted for the term from their co-expression with genes already linked to it

Genes (200):
abts-3 acy-2 aex-3 afd-1 ags-3 amt-3 anoh-2 arcp-1 arrd-6 avr-14 bug-1 C29H12.6 C35E7.4 cah-6 cbp-1 ccb-1 cdka-1 ceh-6 cest-19 cha-1 chd-7 che-12 che-3 che-7 ckk-1
ckr-2 cla-1 clh-2 clip-1 cls-3 cpna-5 ctbp-1 daf-1 daf-19 daf-3 daf-4 daf-5 ddr-2 dgk-3 dgk-5 DH11.5 din-1 dip-2 dmsr-8 dop-2 dop-5 dpy-21 dsh-1 dyn-1 egl-2
egl-27 egl-30 epc-1 exp-2 F10E7.9 F21C10.3 F26F12.3 F28E10.1 F33G12.6 F53C3.5 F54C8.6 F57A8.1 fmil-1 frm-8 gar-2 gbb-1 glb-24 glc-3 glr-5 gpa-7 gpcp-1 gpr-158 grk-1 H01G02.3 hda-4
hif-1 ilcr-1 jac-1 jip-1 jnk-1 K02A6.3 K05F1.6 K09F5.6 K10C3.4 kcnl-3 kpc-1 lad-2 ldb-1 let-526 lin-14 lin-59 lst-6 M02E1.1 M03C11.1 madd-2 madd-4 magi-1 mapk-15 marc-5 mbk-2
mfsd-6 mgl-3 mig-38 miz-1 mpz-1 nca-2 ncx-4 nep-26 nhl-3 nhr-1 nhr-20 nhr-4 nhr-88 nlr-1 nrx-1 nsy-1 olrn-1 osm-3 pac-1 pde-1 pde-3 pdfr-1 pef-1 pitp-1 pkc-1
plc-1 pll-1 plx-2 pqn-41 ptl-1 ptp-1 ptp-3 qui-1 R04E5.8 rbf-1 rga-6 rgs-1 rgs-6 rpi-2 rpm-1 sad-1 sax-7 scd-1 seb-3 ser-3 set-16 sipa-1 sma-9 snt-4 snx-27
sol-1 spc-1 sulp-1 sup-37 syd-1 T04C9.1 T13H5.1 T28B11.1 tag-180 tbc-8 ten-1 tmem-132 tol-1 tpa-1 trk-1 trp-2 twk-2 ubc-17 unc-10 unc-103 unc-104 unc-13 unc-14 unc-16 unc-2
unc-26 unc-36 unc-41 unc-44 unc-70 unc-73 unc-79 unc-80 unc-9 vab-1 vab-3 W03G11.4 W06H8.6 wdfy-3 wnk-1 Y39G10AR.11 Y43F8C.3 Y53F4B.12 Y54G2A.26 Y64G10A.7 Y73F8A.5 Y97E10AR.1 zag-1 zfp-1 ZK1307.7
